Disease: Joubert syndrome with orofaciodigital defect
Species: Homo sapiens
Database: Rat Genome Database disease ontology annotations
Description: A Joubert syndrome that is characterized by orofaciodigital defect.
Identifier: DOID:0060376
Synonyms: OFD6; OFDS VI; oral-facial-digital syndrome, type 6; Oral-Facial-Digital Syndrome, Type VI; Orofaciodigital syndrome 6; OROFACIODIGITAL SYNDROME TYPE 6
Parent terms: is a Joubert syndrome; is a orofaciodigital syndrome
Evidence codes: EXP inferred from experiment; IAGP association of genotype and phenotype

Genes annotated directly (2):
- CPLANE1 (ciliogenesis and planar polarity effector complex subunit 1): EXP from CTD; IAGP from OMIM; IAGP from ClinVar PMID:16199547; 8 more
- LOC129389274: IAGP from ClinVar PMID:25741868
